fibroblast growth factor receptor binding
Homo sapiens, miEAA, miRPathDB GO Molecular function mature

microRNAs (1):
hsa-miR-140-5p
